Organism: Nakaseomyces glabratus CBS 138
Source: Gene Ontology annotations
Aspect: biological process
Evidence codes: IEA electronic annotation

Genes annotated directly (1):
- ADO1 (adenosine kinase): acts upstream of or within, IEA

GO term: purine ribonucleoside salvage
Any process which produces a purine nucleoside from derivatives of it, without de novo synthesis.
Identifier: GO:0006166
Parent terms: is a purine-containing compound salvage; is a nucleoside salvage; is a purine ribonucleoside biosynthetic process
